Organism: Sus scrofa
Source: miEAA, miRBase Chromosomes precursor

microRNAs (1):
- ssc-mir-4338

microRNA set: Chromosome UScaf3901
